Regulon: HB33 binding targets (part 1 of 2)
Species: Arabidopsis thaliana
Database: Plant Cistrome DAP-seq (O'Malley et al. 2016)
Family: ZFHD
Product: homeobox protein 33
GEO sample: GSM1925742
Assay: DAP-seq on PCR-amplified, unmethylated leaf genomic DNA
Peaks: 14246
Target rule: peak summit from 1,000 bp upstream to 200 bp downstream of the gene start

Genes with a peak near their start (5531):
AT3G58560, AT5G19890, AT5G14700, EXO70D2, RP1, IDH1, UMAMIT11, AT5G23680, AT5G14290, SHM4, DND1, EXPA11, SLD1, SK1, AT1G53265, AT3G07830, AT3G20885, RPL18, CEN2, AT3G24640, AT5G12900, ERF73, MAG2, AT3G20180, AT2G44370,
AT1G47765, AT5G44375, NPGR2, NIP3;1, LIG6, AT1G09710, IIL1, AT4G00350, AT2G29040, NIK2, JMJD5, FBS4, AT1G21010, AT5G08050, AT3G24020, AT4G10230, BGL2, MCA1, SWEET8, AT1G78460, OCT4, AT2G34890, AT1G66245, PAP29, AT1G64235,
GGPS3, HPT1, CSLC6, AT3G09830, AT59, AT2G46250, BEH3, NF-YB8, AT5G45180, AREB3, AT5G10020, DAR4, AKINBETA1, SCO3, AT3G15070, AT5G56040, ROPGAP3, LUL1, LPP4, AT3G62260, SNF7.1, ROP1, QUL1, SOT7, AT1G65920,
AT1G10650, AT1G70040, AT3G53730, AT1G22060, EC1.5, AT5G02530, AT4G36610, EMB3113, AT2G35170, AT5G55560, AT3G23180, AT5G59050, AT5G57625, BGAL8, AT2G11270, AT2G43490, AT2G30230, AT3G02080, OZF2, IAA2, EGL3, WLIM2a, UGT84A4, AGC1.5, AT5G41180,
VEL1, AT1G75870, AT3G29760, OFP18, AT2G16300, AT2G01820, AT5G62770, AT3G58510, TBL35, AT5G20970, AT2G44340, PPa5, AT1G61100, HDR, AT3G16780, AT5G18403, AT1G73600, AT4G17080, AT5G43420, ATPMEPCRD, AT1G35340, AT1G14600, AT2G47530, EBF2, AT4G13030,
AT3G47920, AT1G14630, SFC, AT3G27831, AT4G17720, TK1a, AT5G05050, HB28, BRH1, AT2G04305, AT5G08360, RBOHB, SMAP1, AT1G75550, AT5G27238, AT2G26920, AT3G14395, AT2G14520, AT3G15380, AT1G66260, NTL8, AFH14, DLAH, PAP26, AT1G76720,
ATNTT2, AT1G24030, AT1G67148, AT4G21060, AT2G05518, AT5G53144, AT2G01630, AT5G13890, AT1G74770, AT1G13130, AT3G05525, AT4G18260, AT3G05980, AT1G67510, AT4G34360, AT1G50720, AT1G73740, NHX5, AT5G60310, GBSS1, AT1G28020, AT1G68670, AT4G00985, AT3G62110, DPB2,
AT5G35460, MCT2, AT4G23680, AT5G59020, AT1G49740, AT3G44820, AT5G07800, STP9, TCP15, PP2A, HA4, AT5G04170, AT1G10120, AT1G73860, CPFTSY, AT3G04900, XTH28, PSF1, AT5G60400, ABCB12, FBH1, AT2G18980, AT4G36268, AT1G53190, AT3G18235,
AT5G16230, AT3G53668, UMAMIT22, UVR3, AT5G55893, LRL1, PEPR1, EXO70C1, AT5G48860, AT5G25360, AT4G36550, VPS45, AT2G13350, PMT5, AT5G63740, AT5G17190, RPS9, AT3G60850, AT1G64140, AT5G42320, AT4G23870, RIN4, AT1G51230, RMA1, AT2G03700,
AT1G21060, AT4G08263, AT3G59470, MYB33, AT3G22270, AT4G31630, MDO1, XTH11, CYP714A2, AT4G39840, THE1, AT3G19200, AT5G40155, CIPK8, AT5G04020, AT5G08200, AT3G36659, AT4G24110, MYB74, AT4G08345, AT5G59732, FER, ACA11, CYP77B1, AT3G57420,
AT4G01400, AT1G69818, AT1G79170, TLP2, AT4G10910, PP2-A13, AT5G35610, AT3G11385, AT5G19240, SWEET7, AT1G49700, CSLA11, AT4G36580, DGR2, AT4G30060, AT2G46375, AT1G73120, AT4G05160, AT1G76070, NS1, AT1G77010, UPB1, SRFR1, LSMT-L, AT1G22420,
TTL3, PMT6, CHX2, PP2A-4, AT1G73660, AT1G68470, AT1G11630, AT3G26855, AT3G30845, AT5G03230, AT1G27700, AT4G18395, PEN3, AT2G04680, RLK4, SLP3, COR27, AT1G08910, AT3G46810, RLP51, AT1G73620, AT5G18510, AT5G41830, AT3G60750, AT1G74830,
AT4G23205, AT2G32150, AT3G16850, RGP2, AT3G45480, AT2G21300, AT5G06520, AT5G18407, AT4G00070, AT3G06105, SPR1, AT3G51130, AT1G47610, AT3G16650, AT3G52700, AT1G69430, sks13, AT5G16070, M17, AT1G15870, CRT1, FAR1, AT1G24480, MES10, AT2G04860,
MLS, AT5G62560, AT2G35765, J2, AT1G11112, HCEF1, AT1G59880, UBA2A, APC11, AT3G48450, SnRK1.3, AT1G56060, AT3G60910, AT4G22230, AT5G24500, emb1345, LCR67, AT5G50370, VSR2, AT3G28780, AT2G40995, HA2, AT1G18850, AT1G64385, AT1G26799,
PAL4, CYP76C3, AT5G55100, AT4G30150, AT5G25860, AT3G13370, MIR167c, AT5G62360, AT3G22104, GA3OX4, AT3G11530, AT3G07660, AT1G67210, AT3G05950, AT5G38840, scpl5, AT3G25590, PAO4, AT1G50730, AT3G28321, BBX12, AT5G58390, CAX5, CRK13, AT2G21560,
AT1G67060, AT1G50020, TOR1, GPAT6, ILL6, AT1G21925, AT1G48640, AT1G15130, AT3G51135, AT3G17430, AT3G15220, AT2G40820, AT3G42660, AT1G68620, AT1G17630, ABCB23, AT1G13390, AT4G17280, GA2OX7, AT5G02890, AT5G18980, AT1G01073, AT2G18680, LTP6, AT5G03920,
AT5G16160, GB2, LYM2, AT1G32700, PRR1, AT3G13898, AT5G46150, MIR829, AT5G44690, MAP70-2, HO2, AT5G45630, La1, AT1G58602, AT1G60200, CALS1, LOX2, AT1G72420, AT5G43000, AT5G24010, RGF9, AT2G28080, AT5G63230, DL1D, AT2G40560,
AT3G43410, AT5G28300, ALG10, MYB42, PP2CG1, AT4G15061, AT5G48385, AT1G76510, AT2G20100, CSLC12, TAS1B, AT5G27710, AT1G74290, AT5G57035, LPR1, AT5G63145, SWEET13, AT1G02070, 3BETAHSD/D1, AT1G27030, AT3G27520, AT1G03103, HDG8, TTG1, VGDH2,
PDLP7, AT3G49300, AT3G21300, AT3G13760, GSTF4, AT5G64980, EDA24, GAUT12, AT3G59765, AT3G10780, NIP2, AT5G60964, AT4G18670, MUM4, AT2G46360, AT3G54802, AT4G30662, DDI1, ROPGEF11, AT5G55430, AT4G19645, ATK3, ADL6, AT5G60710, AT3G17400,
AT1G63740, AT5G55580, AT3G46470, PKT3, AT1G75060, AT1G67130, GRXS17, AT4G29600, AT1G69570, VGDH1, AT5G40190, AT4G37950, AT1G48100, AT3G04180, AT1G51090, AT4G40050, AT2G46420, APS1, UGT88A1, CYP71B9, SDR1, NEK2, CAB2, NTF2B, NQR,
IDL1, QRT2, NdhS, AT3G11300, AT3G62790, RTFL19, AT5G65470, CIPK5, RHD1, BNQ3, MIR169g, AT5G62030, WSD1, MYB68, AT3G22180, AT2G40004, MPK16, SKOR, GA20OX4, AT1G24530, PLT1, NTRA, AT1G77960, AT3G17155, AT2G22940,
HSL1, GR1, AT5G23535, AT1G16858, VAMP725, SHB, AT1G77660, PEX4, AT1G03820, AT5G42895, AT5G42210, ATERDJ3B, AT1G35170, AT1G80170, MIR156d, AT1G49960, AT1G23710, AT2G14760, AT4G02030, AT5G42170, PELPK2, AT1G45403, AT3G20555, AGL91, AT2G23360,
AT3G49270, AT3G24070, AT1G62870, AT2G24060, AT1G77655, AT1G30130, AT5G57820, EC1.4, TRM17, AT5G09580, AT5G42840, AT4G18860, AT2G25370, ETR2, AT5G28470, AT3G49490, MIR824, CYP718, AT5G62370, AT4G17140, AT1G65220, AT2G40520, AT5G52610, AT2G46550, MC7,
scpl31, AT1G17620, NHD1, AT3G24120, AT5G42690, AT2G36860, SGS3, MIR169l, AT5G65590, AT1G52270, GH3.17, AT3G05610, NAC069, WRKY24, PMSR3, LARP1b, AT3G23910, HIRA, AT4G17483, AT4G20450, AT1G75970, AT1G50970, AT1G75710, AT1G74870, DOF4.3,
AT4G14990, AT4G26980, AT2G36571, AT2G48000, AT5G42232, AT5G56220, AGL33, AT1G80470, AT3G51171, AT1G31780, AT4G38050, ABCC14, AT3G48060, UBC8, AT5G52140, AT3G21100, AT5G24790, AT5G46090, AT2G20605, AT1G64190, RSH3, AT2G46930, AT1G03100, AT1G01305, AT2G26720,
AT3G49000, AT1G21730, PUM3, AT3G07840, AT5G11090, AT3G24542, AT2G30220, AT2G28920, ROPGEF7, AT5G40700, AT5G11910, AT5G37430, FRA1, AT5G67340, RAP2.7, GSK1, AT4G15165, AT2G04100, AT2G38250, CYP714A1, PRF5, AT5G50900, AT5G56260, AT3G09405, AT1G15060,
AT3G13560, AT2G17850, AT5G55040, KLCR2, AT1G28180, AT5G44585, AT4G39361, AT1G11010, AT5G11940, AT1G67530, DOF4.7, AT3G51150, AT5G40680, SHA1, dNK, AT3G52550, AT4G05553, UBC25, AT5G45920, AT3G58890, FLA10, LCR24, RL5, AT5G48270, AT3G10900,
TIP1;3, FMO GS-OX4, AT4G04200, AT4G24290, AT2G27535, AT3G07600, HTA7, AT3G53820, AT3G28200, AT2G15590, AT1G75170, AT1G63010, AT5G57830, RD2, SIGF, AT3G47110, AT5G50361, AT1G60400, AT5G54620, LCR28, AT1G77280, AT3G60318, RL3, AT4G32390, AT4G22760,
ABCF2, UNE4, AT1G02060, AT2G18420, WES1, AT1G21830, AT1G50140, FLS5, AT1G16320, AT2G46050, AT1G14710, AT2G36792, TCP8, SYP132, scpl22, AT3G16710, AT5G63940, NDT1, AT4G27270, MPPBETA, AT4G03220, AT1G64370, HAM1, CRP4, GLR2.6,
GGP1, AT1G48195, PLIM2c, EMB3141, PYD1, AT1G73510, AT1G64583, AT4G31230, AT5G67460, AT4G16165, AT3G18230, AT1G22460, PIP2B, TOC64-III, AT1G22510, J11, AT4G39364, AT1G53163, AT4G10790, AT3G55230, AT2G20463, AT3G48180, IMPA-5, BBX14, ABCC4,
AT5G59350, AT2G18210, AT5G40670, AT3G55720, AT1G75280, AT3G55960, PP5.2, AT4G14290, UMAMIT30, AT3G42630, AT2G28010, AT3G14280, DGL1, AT4G39195, DGK6, GL2, AT4G28397, AT1G17940, AT1G60580, AT5G53410, AT2G37520, C4H, FD, AT1G27020, PCK1,
AT5G01300, AT1G62780, SULTR1;3, AT3G62400, AT4G11870, G6PD1, AT5G27830, RPN13, TPR2, GSL8, AT1G80510, AT3G04560, AT5G37475, PFD5, SS3, EDA39, RABH1c, CNGC1, AT1G47280, AT5G53440, TIFY8, AT4G38052, AT4G11020, CHL, AT2G22905,
AT3G45243, AT1G07705, AT1G14190, GAUT15, AT1G61230, AT3G25290, AT5G18400, AT4G28340, MS1, AT3G28440, RWA4, HIR1, AT4G37510, AT1G75420, DEG4, RABA2D, CAT1, AT5G57123, DML3, ARA12, IAA31, PSKR2, SULTR4;1, AT3G19430, A/N-InvB,
TRM19, ACT9, AT3G24850, DCP1, AT2G14060, AT3G56570, AT2G25520, AT2G23520, ARI5, AT3G24518, PSBR, MNP, AT1G14225, AT4G37022, ATMYC1, AT4G08485, LBD41, LON4, AT5G27140, KT1, PnsB5, B120, OFP1, AT2G29170, MEF22,
TUB9, AT5G67220, AT1G28815, HB-12, CYP79A2, AT5G47490, MAPKKK20, AT5G52670, AT1G33950, AT1G50580, CYP72A9, AT4G10200, AT3G03550, AT1G52360, NHL2, AT2G22425, DEG6, MLO14, AT3G62950, AT3G01175, PPI2, MYB3, AT4G27280, GLR2.5, TBL12,
AT3G04485, AT5G65480, AT3G50050, NHX1, WIN1, TBL18, AT1G16515, AT5G41980, AT5G17730, TBL7, AT2G16575, AT5G45210, AT4G39345, AT1G57600, AT4G17612, AT5G16220, AT3G59910, AT1G65210, CYP71B29, AT5G19210, scpl44, AT3G57220, AT5G56400, ABCF5, AT1G10280,
UGT71C5, FAB1A, AT4G01410, GRH1, AT1G31050, AT5G41992, AT1G48490, AT1G23390, AT5G26830, AT1G69420, NOI, AT5G58830, AT4G10970, ATG8G, SSI2, AT3G61480, AT4G12190, SAG20, VDAC5, AT1G32020, AT5G04440, KEA2, MYB87, AT2G46662, LCR8,
AT5G48310, GLP8, RWA2, FIE, AT1G66045, AT2G28490, RIK, AT1G16500, HXK3, AT1G14048, ETR1, AT1G02550, AT1G70570, AT1G02080, AT1G61260, AT1G28007, BGLU43, AT2G34810, AT5G07230, AT1G43580, AT2G26110, AT5G28491, AGL99, AT1G73430, LBD25,
AT5G62260, AT1G26680, AT1G79420, AT3G17560, AT4G27870, PHT4;1, AT2G03010, WRI1, AT5G62510, AtHB23, DOF2, AT1G06580, AT4G32370, MAN1, SCO1, AT5G26070, VHA-A1, AT4G23740, PRSL1, OPT8, UCP3, AT1G77145, TPP2, AT4G35110, FER4,
AIRP1, bHLH39, AT5G44020, CCR3, XGD1, AT1G01310, AT1G52550, AT3G60580, RIP3, AT4G37520, AT2G32340, AT4G27930, AT5G63180, AT3G23760, WRKY12, AT1G32030, APRR2, AT3G23770, AT2G17740, AT1G33820, AT5G47710, MUB6, AT5G54540, AT3G06620, AT4G21366,
AT5G42930, AT5G53610, AT3G11290, AT3G44430, SUN1, AT5G19729, AT1G25230, AT1G27220, AT4G19250, AT3G29152, MBD9, MKP2, AT4G13360, SCN1, AFP3, ARI11, CAX3, AT3G57470, AT1G66220, AT2G46160, AT4G39404, AT1G78150, KNAT7, AT5G05840, AT5G60260,
AT4G14280, AT3G55870, AT3G05220, AT1G77150, PROPEP4, ABCC12, AT1G51250, AT2G04920, AT3G17920, AT1G22651, AT3G61240, BCB, CYP71A19, AT5G49200, TRM24, AT3G15960, RXF12, AT2G40910, AT1G03730, AT3G54760, AT3G01450, AT5G18500, TS1, AT1G31440, AT3G09060,
AT1G11740, AT4G23760, AT1G57565, AT1G11920, AT3G17080, CYCB2;1, AT5G24320, AT5G63640, AT2G18830, AT4G22160, AT5G12236, CMT2, AT1G11780, AT5G03620, AT3G02510, ABI5, EDA35, AT1G75810, AT4G23720, AT2G34655, AT5G12260, emb1379, AT3G21590, AT2G17500, AT3G13010,
AT3G04920, SRT1, AT3G14190, AT5G38960, MGT2, RAP2.2, AT5G50230, VIM2, WRKY47, AT3G24460, FHY3, AT1G52780, AT4G12410, AT1G03890, CPSF100, AT1G58245, AT3G59710, ENT6, DCP5-L, AT3G27180, AT4G14226, XK-2, AIB, AT1G25320, ATL15,
AT3G20850, AHL19, AT1G50830, LCR38, AT1G21990, scpl36, AT5G54630, AGO9, SAG24, ABIL1, AT3G09990, AT4G03420, EXPA17, AT5G22090, AT1G27290, AT2G43740, PERK8, AT1G27620, YSL5, AT1G21920, VTC5, AT1G54070, AT1G06645, AT3G06990, AT4G31340,
LAG1, AT5G03110, ARFD1A, PP2-A8, AT1G53541, AT5G41800, CDS5, BCAT3, NAC012, AT2G17442, AT3G48760, AT1G43680, AT4G22610, FLA7, AT1G67450, AT5G28465, AT3G12510, AT5G66390, LBD21, AT5G15610, ABCB11, AT5G14790, GRP4, AT1G80930, AT2G27590,
AT4G24340, AT5G34829, AT2G43850, RKF3, AT1G08870, AT3G55550, TAT3, COX10, AT5G01200, VTC4, AT5G15060, BGLU1, AT5G11460, ML2, EMB3127, MIR416, AT2G43800, AT3G32904, ACI1, TBL25, FaTA, AT3G49330, AT4G35870, AT5G66940, PIP1B,
AT5G38490, AT1G09510, AT5G14120, AT4G37020, AT5G53205, PHT4;6, AT1G57550, AMT1;3, AT3G27800, AT1G14430, AT1G69080, AT5G17233, AT3G15480, CPK9, AT2G40120, AT5G06270, EXO, ARI12, GolS10, SRF7, MEE56, AT1G78520, AT5G47020, AT1G34070, AT4G31020,
CYP707A3, AT5G11650, AT1G11620, AT2G27650, AT3G28630, AT4G33720, AT1G80970, AT5G45350, AT1G77855, AT1G77880, AT4G36640, AT2G29360, AT2G04675, AT2G17845, HSFC1, MPK19, TOC75-IV, AT3G61300, AT3G49820, AT5G61670, AGL42, AT1G01500, AT3G11405, QUL2, AT1G03440,
ABCG34, AT1G49990, AGD1, AT3G10320, LAS1, EIF4A-III, LSU3, EFS, ATPMEPCRC, AT5G08440, CID6, AT4G18340, AT5G49210, AT5G37473, AT4G08868, AT3G03852, AT2G42030, AT1G56553, AT1G76270, AT5G52150, AT3G43120, AT5G49215, AT1G27120, GSTU3, AT2G29030,
SOL1, AT3G21330, MLP31, AT3G42970, AT1G14549, AT1G71691, AT3G18950, AT5G16590, HDA6, AT4G34220, AT2G21390, AT5G17010, AT4G35987, QKY, AT4G03200, AT2G12875, AT1G75070, AT3G24790, AT4G31470, AT4G36750, AT3G04150, AT3G06330, EPF1, PP2-A2, AT5G55856,
AT1G62970, AT3G58165, NF-YB1, AT3G26720, LEP, AT5G44390, MYB64, AT1G56030, AT4G24330, ENODL13, CYP78A8, VIM3, AT3G53360, SKD1, AT4G26810, AT5G18260, CIPK19, AT5G60390, AT1G05970, AT1G53760, MYB116, AT1G18700, AT4G23895, DTX1, AT1G04330,
ICE1, AT1G03590, AtIPCS2, RAN1, AT1G45545, AT5G45790, AT5G05230, AT2G24350, AT4G16070, AT1G13930, ASHH3, IBM1, AT1G26290, AT5G05890, AGL92, AT5G39200, AT3G50620, FH4, AT5G28820, AT3G01190, AT3G46270, AT2G36650, MAKR4, TSC10A, AT1G64470,
EMB2745, LCR60, AT5G53230, AT5G06370, AT4G02550, BRU6, CLE6, AT5G19580, AT2G17990, AT3G43580, NAC001, iqd9, ABCB7, AT3G51660, AT5G28824, UGT71C4, AT3G07950, AT1G80180, GAE5, AT2G14700, AT3G05920, AT3G53400, AT3G58130, AT3G19300, ECIP1,
AT4G17585, AT3G58570, AT1G34380, ROC3, AT3G43590, AT3G04930, AT2G14070, AT5G45880, PHT3;2, AT1G32930, AT4G30450, ACC2, AT4G16765, AT2G37435, AT2G36780, GLR3.5, SCL13, AT3G16680, AT5G38760, AT3G29720, AT1G78450, AT4G06676, AT3G18240, AT3G59370, AT2G28570,
AT3G27330, AT1G55830, TRX5, WOX7, NUDX1, AT1G20300, AT5G05280, BGLU28, ALMT9, UMAMIT34, SHP2, AT4G32440, AT1G61060, AT1G33840, emb1688, AT1G19540, AT3G25750, SCRL16, CER4, AT5G20820, AT1G20250, SQD2, ADR1, AT1G22403, AGL54,
IAA9, AT5G51580, ERD7, AT1G77330, ASP4, AT1G73780, AT4G02170, PIP5K9, AT3G17710, AT1G23510, AT1G21070, MBD7, TET9, AT4G16650, AT3G49810, AT4G01280, UGT72E3, ALDH22A1, AT1G72410, AT3G56310, AT1G30660, AT3G15670, AT4G39366, AT1G70581, AT3G11800,
AT5G45950, DAF1, AT5G54520, QWRF4, BPS1, RALFL22, MIR406, CYP86C1, AT1G66460, AT3G14205, AT5G20550, AT1G08800, RLP44, AT3G20510, AT4G33640, AT3G28770, AT1G11655, AT4G22870, UMAMIT6, ERL1, AT3G25610, AT1G26970, MEE23, AT2G18630, AT5G17440,
AT5G48465, AT5G53830, VIN3, TBL19, AGL17, AT5G40720, AT3G30345, AT3G24840, AT1G18290, AT1G53290, EMB3011, AT2G04045, AT3G58193, AT3G17090, AT5G40645, AT4G23390, AT5G22440, AT5G64850, AT1G78476, AT5G42850, HRGP1, AT3G06590, HVA22F, AT1G50050, AT5G18600,
LEA3, HSFB3, ILR1, RTFL20, CIL, AT3G06600, AT4G16155, AT1G10657, AT1G29540, AT1G22110, AT3G16940, AT4G24060, AT5G35698, AT2G19420, COR15B, UBP9, XW6, MIR845a, FRO1, AT3G62422, AT4G24200, ASIL2, AT2G19220, AT2G03320, AT1G71070,
CESA9, AT4G24805, AT1G24310, AT3G51750, MLP168, AT2G37840, WRKY28, AT1G04000, PIP1A, AT1G68500, PDLP1, CBL7, CSDP1, AT5G36260, AT3G48940, AT2G19582, AT5G10420, AT3G56260, arpc2b, AT2G36295, LAC8, AT4G18596, LPP2, HB33, AT1G31500,
MYB30, RAPTOR1, AT1G24010, AT4G03120, UNE12, MYB63, AT2G04300, AT2G45610, MYB117, AT1G08580, AT5G44005, AT2G38410, AT2G28330, ANL2, ABCG4, AT1G24130, AT5G38620, AT4G35840, AT1G69760, mtHsc70-1, PTR3, INVH, AT5G05640, AT5G55780, AT4G36560,
HR1, RL6, BPM4, UBC22, AT3G27400, AT1G02650, SDP6, TT4, IQD1, BLH6, AT5G24880, AT1G16020, AT1G12310, AT1G13340, BOR4, IDL5, AT1G54980, AT2G43250, AT2G37530, KP1, AT5G18610, AT5G04550, AT3G27200, PIP5K4, AT2G10450,
AT4G20920, ANN6, AT5G05960, TET13, AT5G24430, AT1G79160, AT4G40080, AT1G04171, AT1G72141, AT3G16840, CNGC17, AT2G12935, LCR15, AT5G42325, OST1, BZIP9, ZF14, AT5G44940, AT5G27430, CYP710A4, DRD1, AT3G60961, LCR22, AT3G16851, SNX1,
PTR1, ROPGEF13, LCR, BGAL12, BCAT7, XTH4, AT3G52302, AT2G34355, AT5G60335, CAL, SUVR2, AT1G52420, HTA6, SUVH7, AT4G17670, emb1138, RPA70C, AT5G13830, AT4G31510, AT3G44840, UCL1, AT3G19070, AT3G19890, AT3G48298, RHA1,
AT5G10050, LCR26, AT1G11925, AT1G43005, AT1G34300, CYP707A4, TSM1, AT3G53930, DER1, AT3G23175, AT4G30470, MIR396a, SUR1, AT4G30330, AT2G24140, AT2G26440, AT2G47660, DABB1, PG1, MYB40, AT2G47670, ARA-2, AT3G47480, AT3G24260, AT1G62320,
AT5G61660, WRKY10, IRE1A, AT1G71110, AT5G42140, AT3G27870, AT3G57030, AT1G09440, AT3G42180, AT5G27510, PLA2-DELTA, GDU3, AT4G19220, CYP82C4, AT5G53070, AT5G07360, NAM, TBL10, AT1G66820, PROT2, AT1G80450, FLN2, MES5, AT3G46080, AT2G42650,
AT2G28460, AT1G60080, P4H5, MYB5, CRF2, MYB24, AT5G64030, AT4G16220, AT1G23840, AT3G46020, AT1G76380, FTRA2, PAT1, AT2G13150, AT2G25640, FSD2, MYB69, AT3G11780, AT3G45850, AT2G15555, PBP1, MIR157c, AT2G41178, AT1G69523, AT1G02305,
BIN2, AT5G24210, AT5G54370, AT1G20310, AT1G67170, AFB2, AT4G03470, AT1G35210, WRKY62, CLE4, AT4G06701, AT2G23690, TCP11, RS2Z32, AT3G15470, AT1G52910, AT1G51538, PAO5, ALMT1, AT5G37540, CIPK20, HB17, AT2G42470, AT2G01240, AT3G11830,
MDHAR, AT3G50020, CKX2, ROT3, AT4G27740, AT2G28540, AT3G12460, AT2G36724, MIR822, AT2G46620, TOP1ALPHA, AT5G48220, CPK6, CYCP3;2, bZIP4, AT3G02100, KEA4, AT1G24140, AT1G43330, NAS3, AT1G20132, AT5G67540, CPI1, ZF1, AT5G04840,
AT4G03728, AT3G12830, MIR835, AT2G04810, B ALPHA, ckl12, AT1G54680, PIRL4, SHN1, DREB2B, AT5G37950, AT3G18360, AGL53, AT1G66880, GLYR1, AT2G22370, ABCG25, AT1G74280, AT5G13917, AT1G14686, ELP, PIRL7, AT5G43560, AT5G15790, AT1G55040,
AT3G05150, NET1C, AT4G31660, PNG1, OTP82, AT1G29880, CXE16, AT3G05990, AT5G53380, AT1G34160, AT5G20700, MSL6, GA20OX1, CRK, GLR2, AT4G34975, LCR86, AT5G44578, AT4G25180, ATL63, AT3G17250, AT4G28780, PP2-B5, AT4G16695, AT3G07670,
TRM21, AT1G44180, AT2G20380, AT1G64150, AT3G03240, ABCI15, AT3G63240, SMB, TRM11, LCR41, PSB28, AT1G79030, AT5G66780, RTFL4, AT3G62097, AT2G02610, AT5G43870, SAMC1, AT3G45555, SGR2, KCO1, AT3G04480, PDE135, AT1G64618, ARF1,
G18F, BGLU3, AT5G41300, AT2G29180, AT4G17260, CORI3, PPC4, ZW2, MYB112, RWA1, AT5G61390, MAKR1, BGLU32, PLPB, AT4G17765, AT5G17720, AT2G35820, AT4G08790, ATCRT1, AT1G33070, AT1G66250, AT1G49290, AT3G27420, AT5G44900, CID3,
HDG11, WNK8, AT3G21620, CYN, CKB1, BMY3, AT3G55665, AT5G24000, AT5G60945, LYC, TBL23, AT3G10760, AT3G23200, AT1G27170, AT2G15020, AT4G26190, AT4G37080, AT4G02480, ING1, AT4G17430, AT1G76670, AT5G23750, AT3G10820, AT3G16210, AT1G75760,
AT4G32800, AGL21, AT1G61500, PDIL1-6, NPY2, HCF101, JAZ6, AT5G33370, AT3G60670, AT3G61310, IBR5, AT3G52260, RGA1, AT1G78840, AT1G71200, HDK, AT1G28190, AT5G66670, BSL3, AT1G03620, PIP3, AT1G06760, BTR1L, GPAT3, MTM2,
AT1G32172, AT1G15620, AT5G52270, AT5G18490, UPL2, AT5G51170, CDA1, HMGB3, AT3G55420, OLEO4, AT1G07450, WIP3, APS4, DFC, AGP13, AT5G47890, AT1G65000, TLL1, AT2G14710, AT1G47730, AT3G22022, AT1G56690, AT5G48655, LSH4, AT2G25770,
AT1G60890, ROC5, AT1G72855, AT5G25280, RAP2.10, CIPK25, AT3G14960, AT5G11130, BHLH101, AGP16, AT2G28270, AT2G39640, CCR1, FAD2, VTC2, AT3G10595, RKD2, AT2G14810, AT1G57980, AT1G58225, AT1G79390, AT4G15270, SBT4.13, KT2/3, SKS6,
AT5G62350, AAPT2, AT1G60240, AT2G26970, AT4G11175, AT3G54930, AR192, AT1G33440, AT1G09195, AT1G62333, AT5G37620, AT1G62790, REV, WRKY54, RGXT3, AT4G17610, AT5G38378, AT2G15025, AT5G59230, NAC038, AT5G66220, AT1G67238, AT1G13630, UBP27, PMZ,
ECHIA, IRX14-L, MAP18, AT1G66430, UMAMIT43-psi, AT3G43431, AT3G14920, PSBY, AT2G23060, MEB2, AT2G29452, AT1G17400, AT4G26375, AT4G23370, AT2G27520, AT4G03811, SAHH2, ACS5, AT4G03370, AT5G61240, AT4G02310, DAD2, AT3G15536, AT5G26960, SYCO ARATH,
TRN2, AT2G43440, AT4G32620, AT3G59130, CYP71B14, AT2G37650, AT3G03828, AT2G18940, AT3G27825, AT2G35637, AT4G15750, CNX1, LCD, AT1G80320, IAA30, UGT78D1, AP19, AT3G61170, CKX4, AT3G30370, GDH1, AT2G24870, MEE13, MLP423, SPL2,
AT4G33800, UMAMIT4, AT5G40150, MYB4, HDG12, AT4G18975, AT5G10980, VSR6, BETA-TIP, AT3G57540, AT5G16170, BBX29, PGAZAT, AT2G40240, AT3G45940, ACA.l, AT1G69170, HAG1, AT1G61900, AT4G16560, AT1G12100, AT1G44020, AT3G23171, NAC083, PYL1,
OFP9, PIP1;5, FKGP, SEX4, GLE1, AT5G05282, AT3G42628, AT2G41160, AT4G26370, AT2G47480, SRO4, MCCA, AT4G15160, AT4G29950, BETA-VPE, AT3G10980, AT5G04730, AT3G13690, OEP37, HLS1, RLK, EXPA7, HINT3, MTN1, CLE19,
AT1G32090, RBP47C, AT1G68810, LCR45, AT5G49250, FMO GS-OX2, AT1G27090, AT3G45680, AT1G15010, AT3G04170, CRLK1, LTP4, AT4G39955, MDP40, CYP71B2, AT3G29010, AT1G47740, AT1G76600, AT5G51260, AT1G02540, BAC2, AT2G15320, AT3G07450, PUM6, AT1G47670,
AT5G17360, EC1.1, AT5G36080, AT4G13600, AT5G39090, AT4G01595, RTFL14, ARR4, AT3G11100, CYP715A1, AT3G11860, AT1G48280, AT5G11420, RLP34, AT4G19480, AT3G44870, AT1G21722, AT1G60900, AT5G14230, CID11, CYP71A20, AT5G46040, AT1G50380, DRT100, AT2G30460,
AT2G01970, AT5G06050, FUT8, AT5G53090, GLUR2, AT1G07615, SAD1, AT1G05925, AT3G51200, PUB25, AT2G30505, LBD10, AT5G16680, APS3, AT4G11910, EMB976, SDG35, OTP51, PDF2, AT1G03290, AT5G43540, AT5G64110, AT1G75090, AT2G13900, HIT3,
AT5G59360, WOX14, AT5G12043, AT5G19420, DIR6, FACT, NAC006, AT5G23520, GH9C2, PDH-E1 BETA, PDF1.4, AT1G18090, AT3G10770, AT5G13500, AT4G29620, AT2G10440, CW14, AT3G24450, UGT84B2, AT5G63290, EIF2 ALPHA, G6PD5, CAT6, AT4G27480, AT2G21188,
AT3G11680, AT2G24693, AT1G11270, AT2G04070, LURE1.1, AT3G24040, AT3G29800, AT3G45990, AT2G30930, MYB108, XID, AT4G00290, AT4G22050, AT1G09794, PGSIP7, AT3G56390, AT5G23700, AT3G03776, AGP21, AT1G76910, CPK25, GYRB3, AT1G77750, FPA, AT1G28700,
IAA7, AT5G52720, AT3G04854, AT2G02700, URH1, NAC052, AT5G07571, PGGT-I, PROPEP2, AT5G58540, MAD1, AT5G52750, AT5G38300, AT2G22805, RK3, LAC5, AT4G30640, CYCB1;3, AT5G02070, AT3G25580, ACP3, AT2G35460, AT5G25430, ABIL3, ATL9,
AT3G61770, AT1G75590, AT1G27008, AT3G10580, AT3G63400, AT4G22720, AT4G15040, AT1G16520, AT1G12320, AT4G24480, AT5G25970, AT4G18335, AT1G22550, AT5G12910, AT1G29720, GSL12, UF3GT, AT5G16300, WHY3, AT5G66710, AT5G54150, AT4G29630, PUB43, AT3G32050, AT3G07010,
BIP3, AT4G36600, RPT2, AT5G37030, QWRF8, AT2G25185, MIR397b, TPS8, PIP2;4, AT5G45560, AT1G64530, AT3G62630, FLA13, AT3G14830, AT5G47510, AT5G40270, MYB12, AT1G76110, AT5G64342, PGM, AT4G01780, AT1G50100, PTR5, TBL38, AT3G50695,
CSTF77, AT5G52050, AT3G01870, AT5G48660, AT1G02290, AT4G00124, AT3G50210, PP2-B7, AT1G04490, CML38, IGMT1, ATSERAT3;1, AT2G23672, AGP19, AT3G42725, AT5G11000, AT1G19010, AT4G26650, AT5G25030, AT3G52565, AT1G20940, AT4G36790, NUA, AT1G52070, SNRK2.2,
AT1G79150, MYB60, AT5G15740, AT5G42640, AT3G44710, AT5G62110, SMT3, AT2G19160, AT5G60090, PREP2, AT1G79075, AT4G31810, AT5G39581, AT2G25450, 5PTASE11, AT5G43403, AT1G69190, AT5G43020, NAC074, SC3, MEE47, AT1G07040, GLCAK, AT1G63520, AT2G18938,
AT3G57890, AT1G72510, AT2G41830, AT4G28025, AT3G60075, GolS2, AT2G01640, CSLB02, ERF71, NAC080, ZF2, AT5G42330, AT3G44590, GT2, AT2G24480, AT1G53040, NAI2, AT3G10890, SNOR111, AT5G16920, AT2G05635, EDA8, ABCC11, AT3G23633, AT3G54925,
ALDH2B7, AT1G78410, BZIP27, AT2G38510, AT3G13510, KRP6, CuAO1, AT3G20800, GEX3, SCP2, AT4G39380, AT5G66230, AT1G31130, AT1G17744, AT2G45750, AT3G49960, FT, AT5G11310, BAM7, HFR1, MAP70-1, APEM9, HYL1, AT3G15115, TES,
AT2G22426, AT3G29140, AT3G27570, AT5G53790, CRK25, RPS5A, AT5G61190, AT2G40530, AT1G12020, AT2G23230, AT3G28670, AT1G05280, IDL3, BRK1, CYCP4;2, AT1G63960, AT3G56930, SWEETIE, AT1G14460, PHOS34, ZF3, PHS1, AT4G19180, MEE51, AT5G27850,
AT3G47910, AT5G02550, AT2G35585, DRM2, AT3G19310, AT5G03510, COBL7, AT5G46220, ENODL12, AT2G18721, AT5G05250, AT4G04985, APX5, AT5G40275, MLO7, AT2G25780, LHT1, ATM2, KOM, AT5G26970, PME38, AT4G35410, RIE1, FBL17, AT4G25320,
AT5G39220, AT5G06280, PPR40, AT3G06410, GATA27, TL29, AT5G56370, SIP2;1, AT3G15900, CSLC04, SPL, AT3G31430, CYP707A2, SCPL11, TBL43, AT5G61590, NAC3, AT1G11640, AT5G45360, AT2G36885, AT4G10410, AT5G34780, RABG1, KRP2, ESR1,
AT4G23730, AT1G36380, AT1G19160, AT1G52460, CYSD2, AT5G16360, AT2G34315, AT4G28410, AT2G38152, AT3G05830, AT2G25260, AT3G28650, GATA1, AT4G01915, MAN7, ABCB19, PYD4, AT1G64355, AT5G57815, AT5G16120, LCR7, AT4G08867, CLE41, AT5G46680, SPP,
AT3G10060, SULTR4;2, NFU3, TBL15, AT4G36860, ATXR2, MES16, AT5G25230, SK32, emb1211, RABG3E, AT5G10990, TIR1, MIR399a, AMY3, MTHFR2, AT4G02750, AT5G02850, AT5G66980, AT3G25660, AT5G42570, AT1G55045, YUC4, ACR5, AT5G44540,
PRAF1, AT5G35530, AT3G10240, AT3G53950, EXO70H3, WRKY61, AT4G14930, EXL4, AT2G35310, AT1G24620, AT1G06840, AT3G55060, NTT, AT4G23030, ABCG23, DHAR2, LINC1, AT3G24740, AT1G22065, AT2G14270, DHNAT2, PUB26, AT5G22550, TRP1, AT2G43140,
AT2G28671, AT3G56270, AT2G01480, AT3G25210, AT1G24300, CLE40, AT3G20150, BAT5, AT3G23255, AT5G19950, RCAR1, LSU4, AT2G36290, AT1G26761, AT1G76830, AT3G49050, AT5G06800, AT3G27415, NET1A, NEK6, AT2G26680, AT4G35380, WAVH2, AT1G30790, LAC12,
AT4G38860, AT5G47620, AT3G11490, AT1G24388, DFL1, AT2G39960, AT4G19770, AT5G52130, AT5G22355, AT3G54780, PRB1, CYP72C1, AT1G68250, scpl10, TRM10, VPS24.1, AT5G05120, CHX27, AT4G39900, PPDK, AT5G10800, AT2G36470, TBL14, UPL7, AT5G12950,
AT5G11470, EMB1030, AT3G10630, GRL, HB24, AIRP2, AT5G17700, AT1G53400, AT5G52930, AT1G11360, AT1G56720, AT3G02840, AT1G80245, RLP2, HA11, MAD2, PEN2, CYP71A18, AT3G61270, AT5G03050, RKD3, AT3G45252, Tic20-IV, AT3G24670, AT4G02100,
AT3G13950, IAA10, AT5G07330, MC3, AT1G69710, EXO70H1, EB1B, AT3G47010, EMB1075, AT4G26255, AT3G13480, FUT9, AT1G43610, HIPP20, STN7, AT1G19390, PROPEP1, AT1G70270, AT1G55430, COBL10, AT1G63080, MAPKKK7, HD2B, KCS5, AT1G13195,
AT2G18600, AT5G05910, AT3G43980, AT1G22410, AT3G20490, AT2G17760, AT2G10975, AT5G44680, AT3G62120, AT2G22520, AT2G05330, SKU5, RPSAb, SEH, ABCG24, AT1G19396, OPT6, AT1G20970, CYP76C4, AT2G24470, PME7, AT4G33120, BLH2, AT1G47389, LARP1a,
LBD13, AT1G02660, RALFL24, AT5G58510, AT3G24180, ATML1, AT4G29680, AT5G23390, EC1.3, MIR823, AT5G64505, AT4G34560, VAB3, RTFL6, AT5G14980, GRP5, AT3G60070, VRN1, AT1G04570, AT3G17550, AT3G25120, AT3G58730, AT3G61700, XTH14, LTP2,
CYCD2;1, PRMT6, LCR20, POLGAMMA2, FMO, AT1G55050, UGT71D1, AT3G43890, IBR3, AT4G31480, IGPD, AT5G05113, AT4G10810, AT1G26620, AT5G43150, AT3G61560, AGL61, APG9, GLP5, RIC4, AT2G38420, AT5G64730, AT2G04115, DIR5, ATCSA-1,
AT1G68490, AT5G16340, AT5G04830, AT1G14560, BRI1, AT4G30690, DGR1, AT2G04060, AT5G40300, AT5G38270, TOPP3, AT5G51250, MSL9, AT1G11185, UGT72E2, AT1G73380, AT3G06760, FRI, AT3G45710, AT5G42223, IRT2, ATN1, AT2G17880, bZIP, NET1D,
CPL3, AT5G03837, UGT73B2, AT3G22160, UBC37, AT5G53490, AT5G12323, AT4G11400, HDG2, AT3G16120, CPK15, AT1G64910, AT1G75360, AT2G44210, AT4G21926, NRPE3B, MUB5, AT4G13450, AGP24, WRKY75, AUD1, AT2G43860, AUG3, AT2G45820, RCF3,
AT1G23220, SCAMP3, AT3G47040, CNGC15, AT5G47350, RRA2, AT1G54095, ATR2, PIP1C, AT2G14846, AT1G03610, PAH2, AT1G22330, AT4G39040, AT4G29250, AT5G23460, AT5G17210, AT2G25500, PUB45, AT4G00610, AT2G45590, AGAL2, CYP710A1, RSH2, CYC3B
